# RSF complex

Organism: Rattus norvegicus
Source: Gene Ontology annotations
Aspect: cellular component
Evidence codes: IBA biological aspect of ancestor; IEA electronic annotation; ISO sequence orthology

An ISWI complex that contains an ATPase subunit of the ISWI family (SNF2H in mammals) and an RSF1 homolog. It mediates nucleosome deposition and generates regularly spaced nucleosome arrays. In mammals, RSF is involved in regulation of transcription from RNA polymerase II promoters).

Genes annotated directly (2):
- Smarca5 (SNF2 related chromatin remodeling ATPase 5): part of, IEA; ISO
- Rsf1 (remodeling and spacing factor 1): part of, IEA; IBA; ISO

Identifier: GO:0031213
Synonyms: remodeling and spacing factor complex
Parent terms: is a ISWI-type complex
